# protein N-terminal-methionine acetyltransferase activity

Organism: Macaca mulatta
Source: Gene Ontology annotations
Aspect: molecular function
Evidence codes: IEA electronic annotation

Catalysis of the reaction: acetyl-CoA + N-terminal L-methionyl-[protein] = CoA + H+ + N-terminal N(alpha)-acetyl-L-methionyl-[protein].

Genes annotated directly: enables, IEA (4):
NAA50, NAA60, NAA30, NAA20

Identifier: GO:0120518
Synonyms: peptide-methionine-alpha-N-acetyltransferase activity
Parent terms: is a protein-N-terminal amino-acid acetyltransferase activity
